Organism: Mus musculus
Source: TISSUES (Jensen lab), knowledge channel; confidence from 1 to 5
Aspect: BrendaTissueOBO

Genes annotated directly: confidence 4, UniProtKB-RC (27):
Bicd1, Calm1, Calm2, Calm3, Cdip1, Ctr9, Dmrta1, Dnaja4, Gfra1, Gprasp3, Hectd3, Ltap1, Marcksl1, Mtpn, Nsf, Pdik1l, Ppp4r3a, Rnf20, Rps16, Slc35f6, Syap1, Tcaf1, Tuba1a, Tubgcp5, Twf2,
Ubap1, Ubn1

Term: spinal ganglion
A ganglion on the dorsal root of each spinal nerve that is one of a series of ganglia lodging cell bodies of sensory neurons.
Identifier: BTO:0001264
Parent terms: is a ganglion; is a peripheral ganglion; part of spinal cord
